# retrograde trans-synaptic signaling by trans-synaptic protein complex

Organism: Gallus gallus
Source: Gene Ontology annotations
Aspect: biological process
Evidence codes: IEA electronic annotation

Cell-cell signaling from postsynapse to presynapse, across the synaptic cleft, mediated by trans-synaptic protein complex.

Genes annotated directly (1):
- CADM1 (cell adhesion molecule 1): involved in, IEA

Identifier: GO:0098942
Parent terms: is a retrograde trans-synaptic signaling; is a trans-synaptic signaling by trans-synaptic complex
